Organism: Homo sapiens
Source: miEAA, NPInter mature

microRNAs (9):
hsa-miR-181a-3p, hsa-miR-181b-5p, hsa-miR-181c-3p, hsa-miR-181d-5p, hsa-miR-3173-3p, hsa-miR-3180-3p, hsa-miR-432-3p, hsa-miR-4328, hsa-miR-760

microRNA set: CX3CL1
